Organism: Sus scrofa
Source: Gene Ontology annotations
Aspect: molecular function
Evidence codes: IBA biological aspect of ancestor; IEA electronic annotation; ISS sequence or structural similarity

Genes annotated directly (9):
- BST2 (bone marrow stromal cell antigen 2): enables, IBA
- LOC110261265: enables, IEA; IBA
- MIMS1 (mitochondrial inner membrane structural 1): enables, IEA
- NGF (nerve growth factor): enables, IEA; ISS
- RECK (reversion inducing cysteine rich protein with kazal motifs): enables, IEA
- TIMP1: enables, IEA; IBA; ISS
- TIMP2: enables, IEA
- TIMP3: enables, IEA; IBA
- TIMP4: enables, IEA; IBA

Genes annotated directly: enables, IBA; IEA (4):
FETUB, LXN, RARRES1, SPOCK1

GO term: metalloendopeptidase inhibitor activity
Binds to and stops, prevents or reduces the activity of metalloendopeptidases, enzymes that catalyze the hydrolysis of nonterminal peptide bonds in a polypeptide chain and contain a chelated metal ion at their active sites which is essential to their catalytic activity.
Identifier: GO:0008191
Parent terms: is a endopeptidase inhibitor activity
